Phenotype: chemical compound accumulation: increased (calcium dichloride)
Species: Saccharomyces cerevisiae S288C
Database: Saccharomyces Genome Database phenotype annotations
Parent terms: is a chemical compound accumulation: increased

Genes whose perturbation gives this phenotype (1):
- CSG2 (mannosylinositol phosphorylceramide synthase regulatory subunit): unspecified, classical genetics PMID:3531397; unspecified, homozygous diploid PMID:8125941
